Organism: Homo sapiens
Source: Harmonizome dataset KEA Substrates of Kinases
Set type: kinase
Association: substrate-kinase associations from low-throughput or high-throughput phosphoproteomics data
Measurement: association by data aggregation

Genes (4):
MAPK7, PRKCZ, PRKCI, PARD6A

Set: MAP2K5
mitogen-activated protein kinase kinase 5. The protein encoded by this gene is a dual specificity protein kinase that belongs to the MAP kinase kinase family. This kinase specifically interacts with and activates MAPK7/ERK5. This kinase itself can be phosphorylated and activated by MAP3K3/MEKK3, as well as by atypical protein kinase C isoforms (aPKCs). The signal cascade mediated by this kinase is involved in growth factor stimulated cell proliferation and muscle cell differentiation. Three alternatively spliced transcript variants of this gene encoding distinct isoforms have been described. [provided by RefSeq, May 2011] (NCBI Entrez Gene Database, 5607)
Link: http://www.ncbi.nlm.nih.gov/gene/5607
